# normal plasma membrane morphology

Organism: Schizosaccharomyces pombe
Source: PomBase single-locus phenotype annotations

A physical cellular phenotype observed in the vegetative growth phase of the life cycle in which the size, shape, or structure of the plasma membrane is normal (i.e. indistinguishable from wild type).

Genes whose perturbation gives this phenotype (1):
- spo14 (GDP/GTP exchange factor Spo14): spo14-B221 (nucleotide_mutation, Not assayed or wild type, microscopy) PMID:12631727

Identifier: FYPO:0003904
Synonyms: normal plasma membrane morphology during vegetative growth
Parent terms: is a normal subcellular component during vegetative growth
